# dystonia 32

Organism: Rattus norvegicus
Source: Alliance of Genome Resources disease annotations
Evidence codes: IEA electronic annotation

A dystonia characterized by onset of symptoms in adulthood, sustained or intermittent muscle contractions causing abnormal movements or posturing. The disorder is slowly progressive with eventual generalized involvement of the limbs, trunk, neck, and larynx, resulting in dysarthria and dysphagia. Brain imaging may show abnormalities in the basal ganglia that has material basis in homozygous mutation in the VPS11 gene on chromosome 11q23.

Associated genes (1):
- Vps11 (VPS11 core subunit of CORVET and HOPS complexes): implicated via orthology, IEA based on VPS11 (Hsa)

Identifier: DOID:0060939
Synonyms: DYT32
Parent terms: is a autosomal recessive disease; is a dystonia
